# hsa-miR-585-3p

Organism: Homo sapiens
Source: DIANA-TarBase v9

Targets supported by HITS-CLIP (1):
- PRPF6 (pre-mRNA processing factor 6)
